Relations of Homo sapiens CRNKL1 in curated interaction databases, through Pathway Commons

CRNKL1 interacts with AAR2 (BioGRID) [PMID 33961781]; ACE2 (BioGRID) [PMID 36057605]; ACTC1 (BioGRID) [PMID 30890647]; ANK2 (IntAct/BioGRID) [PMID 26949739]; AQR (IntAct/BioGRID) [PMID 26344197, 28502770]; AR (BioGRID) [PMID 35785414]; ARMC7 (IntAct) [PMID 33509932]; BCAS2 (IntAct/BioGRID) [PMID 28502770, 33961781]; BID (IntAct/BioGRID) [PMID 21900206]; BIRC3 (BioGRID) [PMID 30948266]; BMI1 (BioGRID) [PMID 24457600]; BRD4 (BioGRID) [PMID 32416067]; BUD13 (IntAct) [PMID 33509932]; BUD31 (IntAct) [PMID 28502770]; CAPZB (BioGRID) [PMID 35271311]; CASC3 (IntAct) [PMID 28502770]; CASS4 (IntAct) [PMID 31413325]; CCDC12 (IntAct/BioGRID) [PMID 22365833, 26344197, 33961781]; CCNF (BioGRID) [PMID 33729478]; CD6 (BioGRID) [PMID 33961781]; CDC40 (IntAct/BioGRID) [PMID 26344197, 28502770]; CDC5L (IntAct/BioGRID) [PMID 17043677, 28502770, 29395067, 31413325, 33509932]; CFTR (IntAct) [PMID 36012204]; CHD4 (BioGRID) [PMID 32744500]; CIT (BioGRID) [PMID 31586073].
CRNKL1 interacts with CLK1 (BioGRID) [PMID 26167880]; COIL (BioGRID) [PMID 34079125]; CPSF6 (BioGRID) [PMID 35271311]; CRIPT (IntAct) [PMID 33509932]; CTNNBL1 (BioGRID) [PMID 35271311, 35831314]; CWC15 (IntAct/BioGRID) [PMID 28502770, 33509932, 35831314]; CWC22 (IntAct) [PMID 28502770, 33509932]; CWC27 (IntAct) [PMID 33509932]; DDX21 (BioGRID) [PMID 35271311]; DDX39B (BioGRID) [PMID 35831314]; DDX41 (IntAct) [PMID 25920683]; DHX16 (IntAct) [PMID 33509932]; DHX8 (IntAct/BioGRID) [PMID 22939629, 26186194, 28502770, 28514442, 33961781, 34079125]; DISC1 (IntAct) [PMID 17043677, 31413325]; DLST (IntAct/BioGRID) [PMID 29128334]; DNAJC17 (BioGRID) [PMID 33961781, 35271311]; DOT1L (BioGRID) [PMID 35850772]; DVL3 (IntAct/BioGRID) [PMID 28514442, 33961781]; EAPP (BioGRID) [PMID 26186194]; EED (BioGRID) [PMID 24457600]; EFTUD2 (IntAct/BioGRID) [PMID 26344197, 28502770, 33509932, 33961781]; EIF4A3 (IntAct/BioGRID) [PMID 23084401, 28502770]; ELAVL2 (IntAct/BioGRID) [PMID 28514442, 33961781]; ERCC6 (BioGRID) [PMID 26030138]; ESR1 (IntAct/BioGRID) [PMID 31527615].
CRNKL1 interacts with EZH2 (BioGRID) [PMID 27634302]; FBXO32 (BioGRID) [PMID 33462405]; FBXO7 (IntAct/BioGRID) [PMID 26496610]; FZR1 (BioGRID) [PMID 33306668]; GPKOW (IntAct) [PMID 33509932]; HNRNPA1 (BioGRID) [PMID 35831314]; HNRNPA2B1 (BioGRID) [PMID 35831314]; HNRNPC (BioGRID) [PMID 33961781, 35831314]; HNRNPCL1 (BioGRID) [PMID 33961781]; HNRNPCL2 (BioGRID) [PMID 33961781]; HNRNPM (BioGRID) [PMID 35831314]; HNRNPUL2 (BioGRID) [PMID 33961781]; HSP90AA1 (HPRD) [PMID 15189447]; HSPB1 (IntAct/BioGRID) [PMID 25277244]; IFI16 (BioGRID) [PMID 25693804]; ILF2 (BioGRID) [PMID 33961781]; ISY1 (BioGRID) [PMID 26344197, 33961781]; JUN (IntAct) [PMID 25609649]; KIAA1143 (IntAct/BioGRID) [PMID 28514442, 33961781]; LIN28A (BioGRID) [PMID 33961781]; LMNA (IntAct/BioGRID) [PMID 29568061]; LMNB1 (BioGRID) [PMID 35271311]; LSM2 (BioGRID) [PMID 29395067]; LZTS2 (IntAct/BioGRID) [PMID 28514442, 33961781]; MAGOH (IntAct/BioGRID) [PMID 23084401].
CRNKL1 interacts with MAGOHB (IntAct) [PMID 28502770]; MEN1 (BioGRID) [PMID 35850772]; MIB1 (BioGRID) [PMID 31462741]; MYC (BioGRID) [PMID 29467282, 30415952]; MYCN (BioGRID) [PMID 35013218]; NCBP1 (IntAct) [PMID 32960270]; NCBP3 (IntAct) [PMID 32960270]; NCSTN (IntAct/BioGRID) [PMID 26496610]; NKAPD1 (IntAct/BioGRID) [PMID 28514442, 33961781]; NPM1 (BioGRID) [PMID 35271311]; NR2C2 (BioGRID) [PMID 30463901]; NRIP1 (IntAct) [PMID 35914814]; NTRK1 (BioGRID) [PMID 25921289]; NUP42 (BioGRID) [PMID 33961781]; OBSL1 (BioGRID) [PMID 24711643]; ODF2 (IntAct) [PMID 35709258]; PHF5A (IntAct) [PMID 33509932]; PINK1 (BioGRID) [PMID 31300519]; PLEKHA4 (BioGRID) [PMID 31091453]; PLRG1 (IntAct/BioGRID) [PMID 28502770, 28514442, 33509932, 33961781]; PNN (IntAct/BioGRID) [PMID 28514442, 33961781]; PPIE (IntAct/BioGRID) [PMID 26186194, 26344197, 27684187, 28514442, 33961781]; PPIL1 (IntAct/BioGRID) [PMID 28502770, 33961781]; PPIL2 (IntAct/HPRD) [PMID 15189447, 33509932]; PRCC (IntAct/BioGRID) [PMID 28514442].
CRNKL1 interacts with PRKN (BioGRID) [PMID 35256949, 35509820]; PRKRIP1 (IntAct) [PMID 28502770]; PRMT1 (BioGRID) [PMID 34728620]; PRP4K (BioGRID) [PMID 35271311]; PRPF19 (IntAct/BioGRID) [PMID 28502770, 28514442, 29395067, 33961781, 35271311]; PRPF8 (IntAct/BioGRID) [PMID 22939629, 26344197, 28502770, 28515276, 33509932, 34079125]; PSMD14 (BioGRID) [PMID 30745168]; PSPC1 (BioGRID) [PMID 35271311]; PUF60 (BioGRID) [PMID 33961781]; RAF1 (BioGRID) [PMID 36244648]; RALYL (IntAct/BioGRID) [PMID 26186194, 28514442, 33961781]; RARA (BioGRID) [PMID 35271311]; RBM22 (IntAct) [PMID 28502770]; RBM39 (BioGRID) [PMID 28302793, 35271311]; RBM48 (IntAct) [PMID 33509932]; RBM8A (IntAct) [PMID 28502770]; RBMX2 (IntAct) [PMID 33509932]; RHOBTB1 (BioGRID) [PMID 31871319]; RHOBTB2 (BioGRID) [PMID 31871319]; RNF113A (IntAct) [PMID 33509932]; RNF2 (BioGRID) [PMID 24457600]; RNPS1 (BioGRID) [PMID 33961781]; RPL5 (BioGRID) [PMID 35271311]; RPS16 (BioGRID) [PMID 35271311]; SART1 (BioGRID) [PMID 26344197].
CRNKL1 interacts with SCNM1 (IntAct) [PMID 33509932]; SF1 (BioGRID) [PMID 35831314]; SF3A1 (BioGRID) [PMID 35271311, 35831314]; SF3A2 (BioGRID) [PMID 35831314]; SF3A3 (BioGRID) [PMID 35831314]; SF3B1 (IntAct/BioGRID) [PMID 33509932, 35271311]; SF3B2 (IntAct/BioGRID) [PMID 33509932, 35831314]; SF3B3 (IntAct) [PMID 33509932]; SF3B4 (IntAct/BioGRID) [PMID 33509932, 35831314]; SF3B5 (IntAct) [PMID 33509932]; SF3B6 (IntAct) [PMID 33509932]; SIRT7 (BioGRID) [PMID 22586326]; SLC2A4 (BioGRID) [PMID 16396496]; SLU7 (IntAct) [PMID 28502770]; SLX4 (BioGRID) [PMID 37071664]; SMARCD3 (BioGRID) [PMID 22939629]; SNIP1 (IntAct/BioGRID) [PMID 26186194, 28514442, 30404004, 33509932, 33961781]; SNRNP200 (IntAct/BioGRID) [PMID 22939629, 28502770, 33509932, 35831314]; SNRNP40 (IntAct/BioGRID) [PMID 26344197, 28502770, 33509932, 33961781, 37689310]; SNRNP70 (BioGRID) [PMID 26344197, 35831314]; SNRPA (BioGRID) [PMID 35271311, 35831314]; SNRPA1 (IntAct/BioGRID) [PMID 26186194, 28502770, 28514442, 33961781]; SNRPB (IntAct/BioGRID) [PMID 28502770, 33509932, 33961781, 35271311]; SNRPB2 (IntAct/BioGRID) [PMID 28502770, 33961781, 35271311]; SNRPC (BioGRID) [PMID 33961781, 35271311].
CRNKL1 interacts with SNRPD1 (IntAct) [PMID 28502770, 33509932]; SNRPD2 (IntAct/BioGRID) [PMID 26344197, 28502770, 33509932]; SNRPD3 (IntAct) [PMID 28502770, 33509932]; SNRPE (IntAct/BioGRID) [PMID 28502770, 28514442, 33509932, 33961781]; SNRPF (IntAct/BioGRID) [PMID 28502770, 28514442, 33509932, 33961781, 35271311]; SNRPG (IntAct/BioGRID) [PMID 28502770, 28514442, 33509932, 33961781]; SNRPGP15 (IntAct) [PMID 28514442]; SNRPN (IntAct/BioGRID) [PMID 28514442, 33961781]; SNW1 (IntAct/BioGRID) [PMID 26344197, 28502770, 33509932, 33961781, 35831314]; SRRM1 (IntAct) [PMID 33509932]; SRRM2 (IntAct) [PMID 28502770, 33509932]; SRSF3 (BioGRID) [PMID 33961781]; SRSF6 (BioGRID) [PMID 33961781]; SRSF7 (BioGRID) [PMID 33961781]; SSRP1 (BioGRID) [PMID 35271311]; STAU1 (BioGRID) [PMID 30948266]; STIP1 (BioGRID) [PMID 33239621]; SUPT5H (BioGRID) [PMID 29395067, 35271311]; SUZ12 (BioGRID) [PMID 24457600, 27634302]; SYF2 (IntAct/BioGRID) [PMID 28502770, 28514442, 33961781]; TFIP11 (BioGRID) [PMID 35831314]; TIPARP (BioGRID) [PMID 35439318]; TNPO1 (BioGRID) [PMID 35831314]; TOP1 (BioGRID) [PMID 35271311]; TRA2B (BioGRID) [PMID 35831314].
CRNKL1 interacts with TRIM25 (BioGRID) [PMID 29117863]; TRIM67 (BioGRID) [PMID 36215168]; TSSC4 (IntAct/BioGRID) [PMID 26186194, 28514442, 28561026, 33961781]; TUBB4B (BioGRID) [PMID 35831314]; U2AF2 (BioGRID) [PMID 35831314]; USB1 (IntAct/BioGRID) [PMID 26186194, 28514442, 33961781]; USP9X (BioGRID) [PMID 35831314]; VIRMA (BioGRID) [PMID 29507755]; WDR83 (IntAct/BioGRID) [PMID 26186194, 28514442, 33961781]; XAB2 (IntAct/BioGRID) [PMID 26344197, 28502770]; YJU2 (IntAct/BioGRID) [PMID 26186194, 28514442, 33961781]; YJU2B (BioGRID) [PMID 33961781]; YWHAB (IntAct) [PMID 17353931]; ZC3H11A (BioGRID) [PMID 33961781]; ZC3H18 (IntAct/BioGRID) [PMID 28514442, 29298432, 33961781]; ZCCHC10 (BioGRID) [PMID 33961781].
CRNKL1 is in a complex with ACIN1 (CORUM) [PMID 12226669]; ALYREF (CORUM) [PMID 11991638, 12226669]; AQR (CORUM) [PMID 11991638, 12226669]; BCAS2 (CORUM) [PMID 12226669]; BUD13 (CORUM) [PMID 12226669]; BUD31 (CORUM) [PMID 12226669]; CACTIN (CORUM) [PMID 11991638, 12226669]; CD2BP2 (CORUM) [PMID 12226669]; CDC40 (CORUM) [PMID 11991638, 12226669]; CDC5L (CORUM) [PMID 11991638, 12226669]; CDK12 (CORUM) [PMID 12226669]; CFAP20 (CORUM) [PMID 12226669]; CIRBP (CORUM) [PMID 12226669]; CPSF6 (CORUM) [PMID 12226669]; CTNNBL1 (CORUM) [PMID 12226669]; CWC15 (CORUM) [PMID 11991638, 12226669]; CWC22 (CORUM) [PMID 11991638, 12226669]; CWC27 (CORUM) [PMID 11991638]; DDX17 (CORUM) [PMID 12226669]; DDX23 (CORUM) [PMID 11991638, 12226669]; DDX39B (CORUM) [PMID 12226669]; DDX3X (CORUM) [PMID 12226669]; DDX41 (CORUM) [PMID 11991638, 12226669]; DDX46 (CORUM) [PMID 12226669]; DDX5 (CORUM) [PMID 11991638, 12226669].
CRNKL1 is in a complex with DHX15 (CORUM) [PMID 12226669]; DHX16 (CORUM) [PMID 12226669]; DHX35 (CORUM) [PMID 11991638]; DHX38 (CORUM) [PMID 11991638, 12226669]; DHX8 (CORUM) [PMID 11991638, 12226669]; DHX9 (CORUM) [PMID 12226669]; DNAJC8 (CORUM) [PMID 12226669]; EFTUD2 (CORUM) [PMID 11991638, 12226669]; EIF4A3 (CORUM) [PMID 11991638, 12226669]; ESS2 (CORUM) [PMID 11991638, 12226669]; FRG1 (CORUM) [PMID 11991638]; GPATCH1 (CORUM) [PMID 11991638]; HNRNPA1 (CORUM) [PMID 11991638]; HNRNPA2B1 (CORUM) [PMID 11991638]; HNRNPA3 (CORUM) [PMID 11991638]; HNRNPC (CORUM) [PMID 11991638]; HNRNPF (CORUM) [PMID 11991638]; HNRNPH1 (CORUM) [PMID 11991638]; HNRNPK (CORUM) [PMID 11991638]; HNRNPM (CORUM) [PMID 11991638]; HNRNPR (CORUM) [PMID 11991638]; HNRNPU (CORUM) [PMID 11991638]; HTATSF1 (CORUM) [PMID 12226669]; IGF2BP3 (CORUM) [PMID 12226669]; IK (CORUM) [PMID 12226669].
CRNKL1 is in a complex with ISY1 (CORUM) [PMID 11991638, 12226669]; LSM2 (CORUM) [PMID 11991638, 12226669]; LSM3 (CORUM) [PMID 11991638, 12226669]; LSM4 (CORUM) [PMID 12226669]; LSM6 (CORUM) [PMID 12226669]; LSM7 (CORUM) [PMID 12226669]; LUC7L3 (CORUM) [PMID 12226669]; MAGOH (CORUM) [PMID 11991638, 12226669]; MFAP1 (CORUM) [PMID 12226669]; MOV10 (CORUM) [PMID 12226669]; MTREX (CORUM) [PMID 11991638, 12226669]; NCBP1 (CORUM) [PMID 12226669]; NCBP2 (CORUM) [PMID 12226669]; NUDT21 (CORUM) [PMID 12226669]; PABPC1 (CORUM) [PMID 11991638, 12226669]; PAXBP1 (CORUM) [PMID 12226669]; PLRG1 (CORUM) [PMID 11991638, 12226669]; PNN (CORUM) [PMID 11991638]; PPIE (CORUM) [PMID 11991638, 12226669]; PPIH (CORUM) [PMID 12226669]; PPIL1 (CORUM) [PMID 11991638, 12226669]; PPIL2 (CORUM) [PMID 12226669]; PPIL3 (CORUM) [PMID 11991638, 12226669]; PPM1G (CORUM) [PMID 12226669]; PPWD1 (CORUM) [PMID 11991638, 12226669].
CRNKL1 is in a complex with PRP4K (CORUM) [PMID 11991638, 12226669]; PRPF18 (CORUM) [PMID 12226669]; PRPF19 (CORUM) [PMID 11991638, 12226669]; PRPF3 (CORUM) [PMID 12226669]; PRPF31 (CORUM) [PMID 12226669]; PRPF4 (CORUM) [PMID 12226669]; PRPF40A (CORUM) [PMID 12226669]; PRPF6 (CORUM) [PMID 11991638, 12226669]; PRPF8 (CORUM) [PMID 11991638, 12226669]; PUF60 (CORUM) [PMID 12226669]; RALY (CORUM) [PMID 11991638]; RBM15 (CORUM) [PMID 12226669]; RBM17 (CORUM) [PMID 12226669]; RBM22 (CORUM) [PMID 11991638, 12226669]; RBM25 (CORUM) [PMID 12226669]; RBM39 (CORUM) [PMID 12226669]; RBM8A (CORUM) [PMID 11991638, 12226669]; RBMX (CORUM) [PMID 11991638]; RNPS1 (CORUM) [PMID 12226669]; SART1 (CORUM) [PMID 11991638, 12226669]; SF1 (CORUM) [PMID 12226669]; SF3A1 (CORUM) [PMID 11991638, 12226669]; SF3A2 (CORUM) [PMID 11991638, 12226669]; SF3A3 (CORUM) [PMID 11991638, 12226669]; SF3B1 (CORUM) [PMID 11991638, 12226669].
CRNKL1 is in a complex with SF3B2 (CORUM) [PMID 11991638, 12226669]; SF3B3 (CORUM) [PMID 11991638, 12226669]; SF3B4 (CORUM) [PMID 12226669]; SF3B6 (CORUM) [PMID 12226669]; SLU7 (CORUM) [PMID 11991638, 12226669]; SMNDC1 (CORUM) [PMID 12226669]; SMU1 (CORUM) [PMID 12226669]; SNRNP200 (CORUM) [PMID 11991638, 12226669]; SNRNP27 (CORUM) [PMID 12226669]; SNRNP40 (CORUM) [PMID 11991638, 12226669]; SNRNP70 (CORUM) [PMID 12226669]; SNRPA (CORUM) [PMID 12226669]; SNRPA1 (CORUM) [PMID 11991638, 12226669]; SNRPB (CORUM) [PMID 11991638, 12226669]; SNRPB2 (CORUM) [PMID 11991638, 12226669]; SNRPC (CORUM) [PMID 12226669]; SNRPD1 (CORUM) [PMID 11991638, 12226669]; SNRPD2 (CORUM) [PMID 11991638, 12226669]; SNRPD3 (CORUM) [PMID 11991638, 12226669]; SNRPE (CORUM) [PMID 11991638, 12226669]; SNRPF (CORUM) [PMID 11991638, 12226669]; SNRPG (CORUM) [PMID 11991638, 12226669]; SNU13 (CORUM) [PMID 12226669]; SNW1 (CORUM) [PMID 11991638, 12226669]; SPEN (CORUM) [PMID 12226669].
CRNKL1 is in a complex with SRRM1 (CORUM) [PMID 11991638, 12226669]; SRRM2 (CORUM) [PMID 11991638, 12226669]; SRRT (CORUM) [PMID 12226669]; SRSF1 (CORUM) [PMID 11991638, 12226669]; SRSF11 (CORUM) [PMID 12226669]; SRSF2 (CORUM) [PMID 12226669]; SRSF3 (CORUM) [PMID 12226669]; SRSF4 (CORUM) [PMID 12226669]; SRSF5 (CORUM) [PMID 12226669]; SRSF6 (CORUM) [PMID 12226669]; SRSF7 (CORUM) [PMID 12226669]; SRSF9 (CORUM) [PMID 12226669]; SYF2 (CORUM) [PMID 11991638, 12226669]; SYNCRIP (CORUM) [PMID 11991638]; TCERG1 (CORUM) [PMID 12226669]; TFIP11 (CORUM) [PMID 11991638, 12226669]; THOC1 (CORUM) [PMID 12226669]; THOC2 (CORUM) [PMID 12226669]; THOC3 (CORUM) [PMID 12226669]; THOC5 (CORUM) [PMID 12226669]; THOC6 (CORUM) [PMID 12226669]; THOC7 (CORUM) [PMID 12226669]; TRA2B (CORUM) [PMID 12226669]; TRIR (CORUM) [PMID 12226669]; TXNL4A (CORUM) [PMID 12226669].
CRNKL1 is in a complex with U2AF1 (CORUM) [PMID 11991638, 12226669]; U2AF2 (CORUM) [PMID 12226669]; U2SURP (CORUM) [PMID 12226669]; USP39 (CORUM) [PMID 12226669]; VIRMA (CORUM) [PMID 12226669]; WBP11 (CORUM) [PMID 12226669]; WDR83 (CORUM) [PMID 11991638]; WTAP (CORUM) [PMID 12226669]; XAB2 (CORUM) [PMID 11991638, 12226669]; ZCCHC8 (CORUM) [PMID 11991638]; ZNF207 (CORUM) [PMID 12226669].